Organism: Homo sapiens
Source: Orphanet rare diseases and associated genes

Associated genes (1):
- CR2 (complement C3d receptor 2): disease-causing germline mutation(s), PMID:38817346 PMID:22035880

Disease: Common variable immunodeficiency phenotype due to CD21 deficiency
Identifier: ORPHA:696894
Parent terms: is a Common variable immunodeficiency phenotype due to germinal monogenic mutation
